# positive regulation of mitochondrial DNA replication

Organism: Rattus norvegicus
Source: Gene Ontology annotations
Aspect: biological process
Evidence codes: IBA biological aspect of ancestor; ISO sequence orthology; ISS sequence or structural similarity

Any process that increases the rate, frequency or extent of the process in which new strands of DNA are synthesized in the mitochondrion.

Genes annotated directly (3):
- Ssbp1 (single stranded DNA binding protein 1): involved in, ISS; IBA; ISO
- Mtnap1 (mitochondrial nucleoid associated protein 1): involved in, ISO
- Endog (endonuclease G): involved in, ISO

Identifier: GO:0090297
Parent terms: is a regulation of mitochondrial DNA replication; is a positive regulation of mitochondrial DNA metabolic process; is a positive regulation of DNA-templated DNA replication
Regulates: positively regulates mitochondrial DNA replication
